# ZBED3 (zinc finger BED-type containing 3)

Organism: Homo sapiens
Source: ChEA3, GTEx co-expression library
Content: the 300 genes whose expression follows the factor's most closely across GTEx samples

Co-expressed genes (300):
CIDEC, FZD4, TRARG1, ACACB, LIPE, GPD1, ADIPOQ, PNPLA2, MTARC1, PPARG, TIMP4, TMEM132C, VKORC1L1, PLIN1, PEX11A, PEX19, AIFM2, ACO1, GYG2, AGPAT2, SLC19A3, SLC66A1LP, RETSAT, PRXL2A, ABHD15,
CIDEA, SLC25A1, LGALS12, ADIPOQ-AS1, GHR, ADH1B, ESYT1, AQP7, KLB, LPL, LIPE-AS1, FASN, LVRN, PRKAR2B, PTPRM, ANGPT4, ACVR1C, TMT1A, PTGER3, ENPP1, LINC02237, SCRN2, CPM, PLAAT3, ELMOD3,
MOCS1, NMB, SEMA3G, BTD, PLXNA4, C19orf12, PTPRG, PLIN4, TSKU, GPAM, LEP, TBC1D16, HEBP2, RAMP2-AS1, MYMX, FAH, RAI2, MGST1, AGTR1, SIK2, LIFR, CAT, MYO1C, SLC25A16, NPR1,
CD300LG, STAT5A, SNORA47, ORMDL3, ECHDC1, ABCD2, TLN2, TMEM135, ADAMTS15, MCCC1, FGFRL1, HSD17B4, RDH5, ITIH5, NAGLU, SSC4D, LINC02202, PDE3B, ACSS3, FAM89A, BOK, MAN1A1, FAIM, TMEM230, SLC7A10,
PHLDB1, PDE8B, NMT2, SRPX, UVRAG, CRK, CD248, CCDC50, ROCK2, PDP2, CD36, HNMT, ADRA2A, ELOVL5, MANEA, AOC3, ZNF22, ASPH, NXNL1, TNS2, EIF4EBP2, APBB2, FGF10, GYG2P1, GSN,
MAOA, VEGFB, FGF10-AS1, KDR, GPATCH11, PEMT, CAV2, PCYOX1, SPAAR, DOCK11, PC, IGF1, ARHGAP20, SDC2, FABP4, LRP5, TK2, TIMP3, RAPGEF3, PLVAP, EBF1, TMEM192, CDC42EP4, RNASE4, ITSN1,
GALNT15, NHLRC3, ADGRL4, MTMR12, C1QTNF1, CLN5, SERPINF1, SLC29A4, PLPP1, APOL4, ZNF664, AKR1C2, FGF14-AS2, COL4A1, RNF32-DT, BCKDHB, ACOT2, APOL6, GPX3, TRHDE-AS1, CYB5A, GGT5, SMIM7, EBF3, ZBTB8A,
GINM1, JPT1, MOGAT1, LEPROT, GOLGA8M, DEFB132, PLPP3, GPBAR1, ECHDC3, SLC39A11, RASSF4, FUBP3, LINC01484, HCAR1, MEST, APOLD1, SHLD2, CSAD, FAM199X, DIPK2B, CEP250, TGFBR2, C1GALT1C1L, BCAP31, FAM241A,
RHOXF1-AS1, RNF125, RAMP2, SESTD1, MMRN2, PRKAA1, LINC01239, PARM1, SCD, EPS8, G0S2, ARPC5L, JARID2, GPR180, TUBA4A, TOP6BL, ADAMTS5, ACVR1, TACC1, NR1H3, PRDX6, HID1-AS1, TGFBR3, WNT11, FAM110D,
RNF8, CD151, EHD2, SEC11A, TPRG1-AS1, DCAF15, HOXB-AS1, NWD2, DHRS4-AS1, PRICKLE2-AS1, HADH, ZNF366, MTMR1, AFF1, PHYHD1, CRYZL2P, TMEM63B, JADE1, MRAP, UNC50, BTNL9, ANGPTL4, DHRS3, FGD5, STX12,
SRPK1, PECR, ALDH1L1, SUGP1, ACOT4, INHBB, L3HYPDH, ABHD14B, VWF, ST7-AS1, MDFIC, VSTM4, GFPT1, MAN1A2, CTIF, NOSTRIN, RNF126, SASH1, SEPHS1, UTP14C, HIPK3, PRRT4, TINAGL1, SH3BP1, PTPRS,
SEPTIN2, SYNE3, MRTFB, MARK2, TBC1D22B, ITGB1BP1, DGAT2, CMPK1, SETMAR, PCCA, RAB11B-AS1, ADIPOR2, ATG4D, OTUB1, TIE1, ADGRG2, PLXND1, APIP, VTI1B, ASS1, PKD1L2, LINC01852, PKM, CYYR1, ANKRD13D
